Organism: Homo sapiens
Source: miEAA, miRTarBase mature

microRNAs (111):
hsa-miR-106a-5p, hsa-miR-106b-5p, hsa-miR-1228-3p, hsa-miR-1234-3p, hsa-miR-1247-3p, hsa-miR-1293, hsa-miR-150-5p, hsa-miR-153-5p, hsa-miR-155-5p, hsa-miR-15a-5p, hsa-miR-15b-5p, hsa-miR-16-5p, hsa-miR-17-5p, hsa-miR-1827, hsa-miR-186-3p, hsa-miR-1910-3p, hsa-miR-195-5p, hsa-miR-20a-5p, hsa-miR-20b-5p, hsa-miR-216a-5p, hsa-miR-216b-5p, hsa-miR-219b-3p, hsa-miR-24-3p, hsa-miR-2467-3p, hsa-miR-302a-3p,
hsa-miR-302b-3p, hsa-miR-302c-3p, hsa-miR-302d-3p, hsa-miR-302e, hsa-miR-302f, hsa-miR-3065-3p, hsa-miR-3122, hsa-miR-3123, hsa-miR-3151-5p, hsa-miR-3165, hsa-miR-3190-5p, hsa-miR-328-5p, hsa-miR-339-5p, hsa-miR-342-3p, hsa-miR-3612, hsa-miR-363-5p, hsa-miR-365a-3p, hsa-miR-365b-3p, hsa-miR-372-3p, hsa-miR-373-3p, hsa-miR-383-3p, hsa-miR-3913-5p, hsa-miR-3919, hsa-miR-3926, hsa-miR-4284,
hsa-miR-4421, hsa-miR-4433a-3p, hsa-miR-4447, hsa-miR-4472, hsa-miR-4474-3p, hsa-miR-4483, hsa-miR-450a-1-3p, hsa-miR-455-3p, hsa-miR-4649-3p, hsa-miR-4665-3p, hsa-miR-4747-5p, hsa-miR-4768-3p, hsa-miR-491-5p, hsa-miR-5004-3p, hsa-miR-5196-5p, hsa-miR-519d-3p, hsa-miR-520a-3p, hsa-miR-520b-3p, hsa-miR-520c-3p, hsa-miR-520d-3p, hsa-miR-520e-3p, hsa-miR-520f-3p, hsa-miR-520g-3p, hsa-miR-520h, hsa-miR-526b-3p,
hsa-miR-548s, hsa-miR-5699-3p, hsa-miR-595, hsa-miR-6134, hsa-miR-615-3p, hsa-miR-619-5p, hsa-miR-636, hsa-miR-6499-3p, hsa-miR-650, hsa-miR-6511a-5p, hsa-miR-6513-5p, hsa-miR-6516-5p, hsa-miR-6742-5p, hsa-miR-6745, hsa-miR-6748-5p, hsa-miR-6756-5p, hsa-miR-6766-5p, hsa-miR-6769a-5p, hsa-miR-6769b-5p, hsa-miR-6771-3p, hsa-miR-6778-3p, hsa-miR-6787-3p, hsa-miR-6788-3p, hsa-miR-6795-5p, hsa-miR-6796-5p,
hsa-miR-6807-5p, hsa-miR-6849-3p, hsa-miR-6885-5p, hsa-miR-6887-5p, hsa-miR-7107-5p, hsa-miR-7109-5p, hsa-miR-7855-5p, hsa-miR-7977, hsa-miR-887-5p, hsa-miR-92b-5p, hsa-miR-93-5p

microRNA set: ACOX1
